Organism: Homo sapiens
Source: Harmonizome dataset GeneRIF Biological Term Annotations
Set type: biological term
Association: gene-biological term associations from literature-supported statements describing functions of genes
Measurement: association by literature curation

Genes (8):
CXCL8 HAS2 P2RY14 RHOA SP1 STAT3 UGDH UGGT2

Gene set: udpglucose
